GO Molecular Function Annotations 2023
Organism: Homo sapiens
Source: Harmonizome
curated annotations of genes with molecular functions

glycogen phosphorylase activity: PYGB, PYGL, PYGM
  Catalysis of the reaction: glycogen + phosphate = maltodextrin + alpha-D-glucose 1-phosphate. (Gene Ontology, GO_0008184)
chemokine (C-C motif) ligand 5 binding: CCR1, CCR5
  Interacting selectively and non-covalently with chemokine (C-C motif) ligand 5. (Gene Ontology, GO_0071791)
creatine kinase activity: CHKB, CKM, CKMT1A, CKMT2, MAP4K4
  Catalysis of the reaction: ATP + creatine = N-phosphocreatine + ADP + 2 H(+). (Gene Ontology, GO_0004111)
interleukin-27 receptor activity: IL27RA, IL6ST
  Combining with interleukin-27 and transmitting the signal from one side of the membrane to the other to initiate a change in cell activity. (Gene Ontology, GO_0045509)
glycosphingolipid binding: CLIP3, SELL, SELP
  Interacting selectively and non-covalently with glycosphingolipid, a compound with residues of sphingoid and at least one monosaccharide. (Gene Ontology, GO_0043208)
galanin receptor activity: GAL, GALR1, GALR2, GALR3
  Combining with galanin to initiate a change in cell activity. (Gene Ontology, GO_0004966)
prolactin-releasing peptide receptor binding: PRLH
  Interacting selectively and non-covalently with a prolactin-releasing peptide receptor. (Gene Ontology, GO_0031861)
9,10 (9', 10')-carotenoid-cleaving dioxygenase activity: BCO2
alpha-1,3-glucosidase activity: GANAB
  Catalysis of the hydrolysis of terminal, non-reducing alpha-(1->3)-linked alpha-D-glucose residues with release of alpha-D-glucose. (Gene Ontology, GO_0090600)
kynurenine aminotransferase activity: AADAT, KYAT1, KYAT3
  Catalysis of the transfer of an amino group from kynurenine to an acceptor, usually a 2-oxo acid. (Gene Ontology, GO_0036137)
glucan 1,3-alpha-glucosidase activity: GANAB
  Catalysis of the hydrolysis of terminal (1->3)-alpha-D-glucosidic links in 1,3-alpha-D-glucans. (Gene Ontology, GO_0033919)
proline racemase activity: L3HYPDH
  Catalysis of the reaction: L-proline = D-proline. (Gene Ontology, GO_0018112)
C5a anaphylatoxin chemotactic receptor binding: C3
  Interacting selectively and non-covalently with a C5a anaphylatoxin chemotactic receptor. (Gene Ontology, GO_0031714)
acetylcholinesterase activity: ACHE, BCHE
  Catalysis of the reaction: acetylcholine + H2O = choline + acetate. (Gene Ontology, GO_0003990)
ADP-ribosylserine hydrolase activity: ADPRS
propionyl-CoA C2-trimethyltridecanoyltransferase activity: SCP2
rDNA binding: ALKBH2, ASIC2, BEND3, DHX33, MACROH2A1, TSPYL2
  Interacting selectively and non-covalently with DNA sequences encoding ribosomal RNA. (Gene Ontology, GO_0000182)
GMP binding: MPPED2, RAB26
  Interacting selectively and non-covalently with GMP, guanosine monophosphate. (Gene Ontology, GO_0019002)
5-oxo-6E,8Z,11Z,14Z-icosatetraenoic acid binding: OXER1
  Interacting selectively and non-covalently with 5-oxo-6E,8Z,11Z,14Z-icosatetraenoic acid, a straight-chain fatty acid with twenty carbon atoms and four double bonds. (Gene Ontology, GO_0050646)
lipoate synthase activity: LIAS
  Catalysis of the reaction: protein N6-(octanoyl)lysine + 2 sulfur + 2 S-adenosyl-L-methionine = protein N6-(lipoyl)lysine + 2 L-methionine + 2 5'-deoxyadenosyl. (Gene Ontology, GO_0016992)
cardiolipin synthase activity: CRLS1
oleic acid binding: FABP3, SCP2
  Interacting selectively and non-covalently with oleic acid, the 18-carbon monounsaturated fatty acid (9Z)-octadec-9-enoic acid. (Gene Ontology, GO_0070538)
thyrotropin-releasing hormone activity: TRH
  The action characteristic of thyrotropin-releasing hormone (TRH), a hormone released by the mammalian hypothalamus into the hypophyseal-portal circulation in response to neural and/or chemical stimuli. Upon receptor binding, TRH increases the secretion of thyroid-stimulating hormone by the anterior pituitary. (Gene Ontology, GO_0008437)
sulfite oxidase activity: SUOX
  Catalysis of the reaction: H(2)O + O(2) + sulfite = H(2)O(2) + H(+) + sulfate. (Gene Ontology, GO_0008482)
N-formyl peptide receptor activity: FPR1, FPR2, FPR3, GPR32, GPR32P1
  Combining with an N-formyl peptide to initiate a change in cell activity. (Gene Ontology, GO_0004982)
C-acetyltransferase activity: ACAA2, ACAT1, ACAT2, GCAT, HADHA
  Catalysis of the transfer of an acetyl group to a carbon atom on the acceptor molecule. (Gene Ontology, GO_0016453)
endothelin A receptor binding: EDN1
  Interacting selectively and non-covalently with an endothelin A receptor. (Gene Ontology, GO_0031707)
peptide serotonyltransferase activity: TGM2
2-hydroxyacylsphingosine 1-beta-galactosyltransferase activity: UGT8
  Catalysis of the reaction: UDP-galactose + 2-(2-hydroxyacyl)sphingosine = UDP + 1-(beta-D-galactosyl)-2-(2-hydroxyacyl)sphingosine. (Gene Ontology, GO_0003851)
acid sphingomyelin phosphodiesterase activity: SMPD1
